SPEN (spen family transcriptional repressor)
Homo sapiens, ChEA3 tissue library, heart

Content: genes co-expressed with the factor in samples of this tissue

Co-expressed genes (300):
ATXN7, KMT2A, GARRE1, BRAF, PRDM2, AFF1, MRTFB, ZNF652, NUP214, FAM193A, DICER1, TNRC6C, MDM4, KMT2D, HTT, KMT2E, NRDE2, KANSL1, ZNF445, PHACTR4, MIDEAS, ZNF236, ANKRD17, RBM28, SETD2,
NHSL2, RREB1, CCDC57, REL, HELB, CHD2, RBM33, ASH1L, NOL9, NIPBL, NCBP3, ZNF493, METTL2B, ZNF532, PRPF8, EMSY, ZNF552, SON, ZCCHC14, ZNF587, GATAD2B, TJP1, GIGYF2, VTI1A, POU2F1,
HUWE1, ZNF708, UNC13B, CRYBB2P1, ZNF462, ERC1, GPATCH8, KIAA1217, NPAT, SYNRG, RAD54L2, NCOA6, MYORG, PIK3C2B, MTOR, PRRC2C, MED13L, TNRC6A, ATXN2, HIPK1, TNRC6B, LMTK2, UBN2, SMYD4, EPB41L4A,
AGO3, LATS1, NCOR1, ZNF318, RPS20P22, KAT6B, FAM241A, WAPL, ZBTB40, PHF12, LRRC57, RALGAPA2, PCDHGB7, ELMO1, ATP6V0A2, TAF1, INO80D, PCDHGC4, TTC28, ORC4, ZNF320, MSL2, BOD1L1, TRMT10B, ZNF592,
RPRD2, SIN3A, CDK5RAP2, MYSM1, POC1B, RBMS2, MCF2L2, REV3L, PRDM15, EPC1, BAZ1B, HP1BP3, EP400, KYNU, ZBTB8B, MAK, TLK2, ASXL2, MTO1, HIPK2, BCL2L14, USF3, SP1, ESR2, HIVEP1,
CEP104, ZNF507, CNOT4, DNHD1, ZNF430, ZNF544, RBSN, NR2C2, CDKL5, EMC3-AS1, TPM3P9, ALG11, ARID2, FAM227A, WDFY2, TMEM45A, SECISBP2, UBE4B, KCNB1, RNF168, ZNF562, CHD6, DCAF1, ZNF571, GON4L,
CFAP54, MTRFR, APOL4, TIAM2, NUP153, AC073333.1, NPIPB4, AHCTF1, CREBBP, RPAP2, DNAL1, FAM221A, ZNF549, MLLT10, DENND11, MTCL2, ZNF333, WTIP, HDAC4, GPATCH2L, ZNF26, BTBD7, RP11-288H12.3, MMS22L, HIVEP2,
DOCK9, FOXJ3, CEP135, KMT2C, CLMN, OR7D2, ZNF621, ZNF431, MTPAP, ZNF7, MRPS17P1, IPO9, PEAK1, RAB11FIP1P1, MAPKAPK5, ZNF852, SZT2, HINFP, ANKFY1, SMC1A, ARL17B, ZSWIM1, AL365202.1, NOPCHAP1, KIF6,
SETBP1, PAAF1, PAXIP1, USP8, SRGAP1, CAMSAP1, SCAF8, CEP295, KLRD1, AC079807.3, CASP10, NUP98, RP11-216N14.7, SSTR2, AKR1B15, ZXDC, TCEANC2, ZNF623, SSH2, PDE6A, CSPP1, RPL32P3, ZNF793, ITPR1, ZSCAN22,
RSF1, RFFL, RP11-503N18.5, CAP2P1, ZSCAN25, RP11-397P13.6, BRD10, MAP3K4, ZNF141, OTULIN, RP1L1, ZNF490, OTUD4, SRRM1, BCAS3, GYG2P1, C15orf40, ATP11A, ZNF426, RP11-619A10.1, TNKS, ZNF788P, NT5DC3, MPV17L, NKTR,
ZNF791, RP11-274B21.1, BTBD3, ZNF37BP, TBC1D8B, RNFT2, ZBTB25, GOLGA2P5, BRD1, BPTF, SPTAN1, CLIP1, HNRNPA1P54, NME9, RBM26, ZZEF1, ZNF714, ZNF100, TULP4, RP11-169L17.3, CEP350, ZFYVE26, PUM1, CASP2, GRK3,
SCAF4, CTCFL, SLC12A6, PDZD8, DDHD1, ASB3, CA5A, ARHGAP35, SLC60A2, BICRAL, ZNF407, CLASP1, PHLPP2, PRR14L, ZNF543, CEP95, EP400P1, MCM9, RP11-767N6.2, RP11-454F8.2, TMEM212, MED1, SPATA6L, PTPN14, EBLN2
